# GO0038031 non canonical wnt receptor signaling pathway via jnk cascade

Organism: Homo sapiens
Source: miEAA, miRWalk GO mature

microRNAs (17):
- hsa-miR-145-5p
- hsa-miR-155-5p
- hsa-miR-16-5p
- hsa-miR-17-3p
- hsa-miR-186-5p
- hsa-miR-192-5p
- hsa-miR-21-5p
- hsa-miR-215-5p
- hsa-miR-26b-5p
- hsa-miR-30a-5p
- hsa-miR-320a-3p
- hsa-miR-335-5p
- hsa-miR-615-3p
- hsa-miR-92a-3p
- hsa-miR-93-5p
- hsa-miR-940
- hsa-miR-98-5p
